# vab-15 (Homeobox protein vab-15)

Organism: Caenorhabditis elegans
Source: TFLink, small- and large-scale evidence

Targets (18):
- unc-49 (Gamma-aminobutyric acid receptor subunit beta;Neur_chan_memb domain-containing protein;Neurotransmitter-gated ion-channel ligand-binding domain-containing protein;Neurotransmitter-gated ion-channel transmembrane domain-containing protein;uncharacterized protein)
- spcs-3 (Signal peptidase complex subunit 3)
- rps-19 (Small ribosomal subunit protein eS19)
- rpl-15 (Large ribosomal subunit protein eL15)
- dnj-28 (J domain-containing protein)
- mppb-1 (Mitochondrial-processing peptidase subunit beta)
- hel-1 (Spliceosome RNA helicase DDX39B homolog)
- atad-3 (ATPase family AAA domain-containing protein 3)
- nrde-2 (Nuclear exosome regulator NRDE2)
- set-21 (SET domain-containing protein)
- hsr-9 (Protein hsr-9)
- cdc-48.1 (Transitional endoplasmic reticulum ATPase homolog 1)
- mog-4 (putative pre-mRNA-splicing factor ATP-dependent RNA helicase mog-4)
- cnk-1 (Connector enhancer of kinase suppressor of ras)
- eel-1 (HECT-type E3 ubiquitin transferase)
- mek-5 (mitogen-activated protein kinase kinase)
- rpl-7A (Large ribosomal subunit protein eL8)
- supr-1 (SUPpressor of Rpm-1)
